Organism: Homo sapiens
Source: Enrichr library Rummagene signatures
Set type: gene sets mined from supplementary tables of open-access papers
Resource: https://rummagene.com/

Labelled up (1711):
A4GALT, AARS2, ABCA1, ABCA12, ABCA3, ABCA5, ABCA7, ABCB4, ABCB6, ABCB7, ABCC2, ABCD1, ABCD3, ABHD5, ABI3BP, ABLIM2, ACACB, ACAD10, ACADSB, ACADVL, ACAP3, ACOT1, ACOT11, ACOT2, ACOX3,
ACP3, ACP5, ACSF2, ACSL1, ACSL6, ACSM3, ACSS1, ACTN4, ACVR2B, ACYP2, ADAM21, ADAMTS13, ADAMTS15, ADAMTS7, ADAMTSL4, ADAT3, ADCY6, ADGRB2, ADGRL2, ADHFE1, ADI1, ADM, ADRB2, ADSS1, AEBP2,
AGBL2, AGER, AGPAT4, AHDC1, AHNAK2, AJM1, AKAP13, AKAP6, AKAP9, AKR1B10, AKR1B15, AKR1C1, AKR1C2, AKR1C3, AKR1C4, ALAD, ALDH2, ALDH3A1, ALDH3B2, ALDH4A1, ALDOB, ALDOC, ALG10, ALG10B, ALS2CL,
AMDHD2, AMOT, AMT, ANAPC2, ANG, ANGPT1, ANK3, ANKDD1A, ANKEF1, ANKFY1, ANKRD10, ANKRD13A, ANKRD23, ANKRD24, ANKRD26, ANKRD33B, ANKRD34A, ANKRD46, ANKRD65, ANO8, ANO9, ANXA8, ANXA8L1, ANXA9, AOPEP,
AP1G2, AP4M1, AP5M1, APBB1, APBB3, APLP1, APOE, APOL1, APOL2, APOL3, APOL4, AQP3, ARAP1, ARAP3, ARGLU1, ARHGAP23, ARHGAP24, ARHGAP30, ARHGAP4, ARHGAP45, ARHGEF16, ARHGEF19, ARHGEF25, ARHGEF37, ARHGEF4,
ARID5A, ARL15, ARL4A, ARL5A, ARL6IP5, ARL6IP6, ARMC5, ARMCX1, ARSA, ARSI, ASAP3, ASIC3, ATF5, ATF7IP2, ATG2A, ATG2B, ATM, ATOSA, ATP1A1, ATP2A2, ATP2B4, ATP6AP1, ATP6V0A1, ATP6V0D1, ATP6V0E2,
ATP6V1A, ATP6V1H, ATP7A, ATRX, ATXN3, B2M, B3GALT4, B3GNT2, B3GNT9, B4GALT5, BACE1, BAG1, BAIAP2, BAIAP3, BARX2, BBOF1, BBOX1, BCAM, BCAS3, BCL11A, BCL2L11, BCL6, BCO2, BCORL1, BDH2,
BFSP1, BIK, BIRC3, BIRC6, BMF, BMP1, BMP8A, BMP8B, BORCS7, BRAT1, BRICD5, BRME1, BRSK1, BRWD1, BRWD3, BST2, BTAF1, BTD, BTG2, BUB1B-PAK6, C1GALT1C1, C1QL1, C1QTNF6, C1R, C1RL,
C1S, C3, C5AR1, CA11, CA2, CACFD1, CACNA2D2, CACNB3, CADM4, CALCOCO1, CALML4, CAMK2A, CAMK2B, CAMK2G, CAMK2N1, CAMSAP3, CAPN3, CAPS2, CARD14, CARF, CASKIN1, CASP2, CASP7, CASTOR1, CASZ1,
CAV1, CAVIN2, CBLN3, CBR1, CBX7, CBY3, CCDC120, CCDC136, CCDC146, CCDC159, CCDC183, CCDC191, CCDC39, CCDC74A, CCDC74B, CCDC8, CCDC80, CCDC85C, CCDC88B, CCDC88C, CCDC9B, CCNG1, CCNL2, CCT6B, CD109,
CD14, CD164L2, CD36, CD72, CD9, CDC42BPG, CDC42EP4, CDC42SE1, CDC50A, CDC6, CDH24, CDHR1, CDHR4, CDIP1, CDK11A, CDK11B, CDK18, CDK5, CDK5RAP3, CDKN1C, CDKN2A, CDKN2B, CDNF, CDON, CDR2L,
CDS2, CEBPA, CEL, CELSR2, CELSR3, CENATAC, CENPT, CEP135, CEP162, CERS4, CERS5, CERS6, CES3, CES4A, CFAP126, CFAP410, CFAP44, CFAP70, CFB, CFLAR, CGB1, CGB2, CGB3, CGB5, CGB7,
CGB8, CGN, CHAD, CHD4, CHKA, CHML, CHODL, CHP1, CHPF2, CHST12, CHURC1, CILP, CIPC, CKB, CKMT1A, CKMT1B, CLCA4, CLCN4, CLDN1, CLIC3, CLIP3, CLK1, CLK4, CLN3, CLSTN3,
CLU, CLYBL, CMTM3, CMTM4, CMYA5, CNGA1, CNNM2, CNNM3, CNOT12, CNPY4, CNTNAP1, CNTNAP2, COL11A2, COL1A1, COL27A1, COL2A1, COL4A5, COL6A1, COL7A1, COMMD4, COPS2, COQ8A, CORO6, COX6B1, COX6B2,
CPA4, CPE, CPEB2, CPT1A, CPT1C, CPT2, CRABP2, CRACDL, CRBN, CREBRF, CREBZF, CREG1, CRELD1, CRMP1, CROCC, CROT, CRYAB, CRYBG2, CSAD, CSF1, CSPG4, CST3, CTDSPL, CTSD, CTSF,
CTSK, CTSL, CTSO, CTSV, CUL9, CUTA, CXADR, CXCL14, CXXC4, CYB561A3, CYB5D2, CYB5R1, CYB5R2, CYBRD1, CYLD, CYP2E1, CYP2U1, CYP4F3, CYRIA, CYTH2, D2HGDH, DACH2, DAG1, DAPK1, DAPK2,
DCAF6, DCAKD, DCBLD1, DCP2, DCST2, DDB1, DDB2, DDI2, DDR1, DDX17, DENND11, DENND1C, DENND5B, DENND6B, DEPP1, DGAT2, DGCR2, DGKH, DGLUCY, DHCR24, DHFR, DHFR2, DHRS1, DHRS13, DHRS9,
DHX58, DIP2A, DKK1, DKK3, DLG2, DLG4, DLL1, DLX4, DMPK, DMXL1, DNA2, DNAH1, DNAJA1, DNAJB2, DNAJB4, DNAJB6, DNAJC28, DNAL1, DNHD1, DNM1, DOC2A, DOCK1, DOCK8, DPP4, DPYD,
DQX1, DRC11, DRC4, DRC9, DSC3, DSG3, DSP, DST, DTX3, DTX4, DUOX1, DUOXA1, DUSP1, DUSP10, DUSP9, DYRK1B, DZIP3, EBF4, ECH1, ECHDC3, EDA2R, EDN1, EDN2, EFCAB3, EFEMP1,
EFEMP2, EFHC1, EFNA1, EFNA3, EFNA4, EFNA5, EFNB3, EFS, EHD2, EID1, EIF4A2, EIF4EBP2, ELF3, EME2, EML6, EMP2, ENDOD1, ENDOV, ENO2, ENO3, ENO4, ENPP2, ENTPD8, EOGT, EPHB3,
EPHX1, EPM2A, EPM2AIP1, EPN3, EPPK1, ERBB3, ERMAP, ESPN, ESR1, ETFB, ETFDH, ETNK1, ETS2, EVA1B, EVPL, EXD1, EXOC3L1, EXOC6B, EXOC8, EYA1, EYA2, EZH1, F2R, F8, F8A1,
F8A2, F8A3, FAABTP, FAAH, FADS3, FAM111A, FAM117B, FAM13B, FAM161A, FAM171A2, FAM184B, FAM222B, FAM227B, FAM229A, FAM234B, FAM53B, FANCE, FAR2, FASN, FAT2, FAXDC2, FBN1, FBRSL1, FBXL20, FBXL8,
FBXO10, FBXO32, FBXO44, FBXW2, FBXW7, FCGBP, FCGRT, FGD4, FGF1, FGFR2, FGFR3, FHIP2A, FIBIN, FILIP1L, FKBP5, FKBP7, FLRT3, FLT3LG, FLVCR2, FMNL1, FMO4, FN3K, FNIP1, FOLR1, FOSL2,
FOXN1, FOXN3, FOXO1, FOXO3, FOXO4, FOXO6, FOXP2, FOXRED2, FRAT2, FRMD4A, FRMPD1, FUT8, FUZ, FXYD3, FZD2, FZD5, GAA, GABARAP, GABARAPL2, GABRE, GADD45B, GADD45G, GAL3ST4, GALC, GALNT11,
GAMT, GAPVD1, GARIN5A, GAS1, GAS6, GASK1B, GATM, GBE1, GBP1, GBP2, GBP3, GCFC2, GCSAM, GDPD3, GGA1, GGA2, GGT6, GIGYF1, GIPR, GJA5, GJB5, GJD3, GK5, GLMP, GLRB,
GLS2, GLUL, GM2A, GMNN, GMPR, GNAL, GNAO1, GNB1L, GOLGB1, GP1BA, GPC1, GPD1L, GPHN, GPNMB, GPR132, GPR155, GPR15LG, GPR75, GPRC5A, GPT, GRAMD1C, GRAMD2A, GRAMD4, GRHL3, GRK4,
GRN, GRTP1, GSN, GSTM2, GTF2I, GUSB, H2BC13, HADHA, HADHB, HAP1, HAPLN3, HCAR2, HCAR3, HCFC1R1, HCFC2, HCN3, HDAC11, HDAC5, HDAC8, HECTD4, HEG1, HELQ, HELZ, HES2, HEXA,
HEXD, HEXIM1, HGSNAT, HIGD2A, HIGD2B, HIP1, HIPK2, HIVEP2, HIVEP3, HLA-DMA, HLA-DOB, HLA-DQB1, HLA-DQB2, HMGN3, HNRNPU, HOGA1, HOPX, HPGD, HR, HS3ST6, HS6ST1, HSD17B3, HSD17B6, HSD3B7, HSF4,
HSPA1A, HSPA1B, HSPA2, HSPA8, HSPB1, HSPB8, HSPBAP1, HSPG2, HTRA1, HYCC2, ICAM1, ICAM4, ID3, IDH2, IDUA, IER5L, IFFO2, IFI30, IFI44, IFI44L, IFIT3, IFITM1, IFITM10, IFITM3, IFNE,
IFNGR1, IFT172, IGF1R, IGFBP2, IGFBP5, IGIP, IGSF3, IGSF8, IGSF9, IKZF2, IL11RA, IL16, IL17RC, IL17RE, IL1RN, IL22RA1, IL23R, IL6R, IMPA2, ING4, INHA, INPP5D, INPP5J, INPPL1, INSR,
INTS3, INTS6L, IP6K2, IP6K3, IQANK1, IQCE, IRAG2, IRAK4, IRF1, IRF5, IRF6, IRGQ, IRX2, IRX4, ISYNA1, ITGA10, ITGA2B, ITGA7, ITGAM, ITGB8, ITM2A, ITM2B, ITPRIPL2, JAG2, JAGN1,
JAK3, JPH2, KANK2, KANK3, KAT2B, KBTBD4, KBTBD7, KCNAB2, KCNB1, KCND1, KCNH3, KCNJ13, KCP, KCTD7, KDM6B, KEAP1, KIAA0513, KIAA1143, KIFC2, KLHDC1, KLHDC8B, KLHL21, KLHL22, KLHL24, KLHL3,
KLHL31, KLRG2, KMT2C, KMT2E, KMT5C, KREMEN1, KRT15, KRT16, KRT17, KRT19, KRT5, KYAT1, L3MBTL1, LAMA5, LAMB1, LAMB2, LAPTM4B, LCAT, LDAF1, LDAH, LDB1, LEAP2, LENG8, LEPR, LFNG,
LGALS3BP, LGALSL, LGI3, LGR4, LHB, LIMK2, LMBR1L, LMNTD2, LMTK3, LOX, LPCAT1, LPCAT3, LPIN3, LPP, LRBA, LRCH4, LRP1, LRP4, LRRC45, LRRC56, LSMEM1, LSP1, LSS, LTB, LTB4R,
LTB4R2, LTBP3, LUC7L, LUC7L3, LY6D, LY6G5B, LYPD3, LYPD5, LYSMD4, LYST, MACF1, MAF, MAGED1, MAML3, MAMLD1, MANSC1, MAP3K12, MAP3K14, MAP3K3, MAP3K6, MAP3K8, MAP4K1, MAPK3, MAPK8IP3, MAPKBP1,
MARCHF6, MARCKS, MASP2, MAST3, MATCAP1, MATN2, MAU2, MBD5, MBTD1, MCAM, MDM4, MEGF6, MEGF9, MEIS3, MEIS3P1, MEIS3P2, MELTF, METTL8, MFAP3L, MFAP5, MFGE8, MFSD1, MFSD11, MFSD2A, MICALL2,
MINK1, MISP, MKRN2OS, MLXIP, MLXIPL, MLYCD, MMD, MMP24, MMP28, MN1, MNDA, MOCS1, MOV10, MPP2, MPZL1, MPZL3, MR1, MRAS, MSI2, MSLN, MSRB1, MST1, MST1L, MT1X, MT2A,
MTCL2, MTCP1, MTFR1L, MTHFR, MTMR11, MTSS2, MTUS1, MUC1, MUC19, MUC6, MVK, MVP, MX1, MX2, MXD4, MYCL, MYCLP1, MYL6, MYL9, MYLK4, MYO6, MYOM2, MYORG, MYOZ2, NACC2,
NADSYN1, NAGK, NAPA, NAPB, NARF, NATD1, NBEA, NBEAL1, NBEAL2, NCOA4, NCOA5, NDRG2, NDRG3, NDST1, NDUFA2, NEB, NECTIN4, NEDD4L, NEDD9, NEIL1, NEO1, NFAT5, NFIC, NFKBIA, NHERF1,
NHLH2, NHLRC3, NHS, NHSL3, NICN1, NID1, NIPAL2, NIPAL4, NISCH, NKPD1, NLGN2, NLRC5, NLRP2, NLRP7, NME3, NMI, NMNAT2, NMRK1, NNAT, NOD2, NOL3, NOTCH1, NOTCH3, NOXA1, NOXRED1,
NPEPPS, NPR3, NPTXR, NR2C1, NR2F2, NR3C1, NR6A1, NRARP, NRBP2, NREP, NRIP2, NRM, NSG1, NSUN6, NTF4, NTN5, NUDT13, NUMA1, NUPR1, NYAP1, OAZ2, OBSCN, OBSL1, OCEL1, ODAD3,
OGFRL1, OLFM2, OLFML2A, OLR1, OPRL1, ORMDL3, OSBPL5, OSBPL7, OSER1, OSGEPL1, OSR1, OSTM1, OTUB2, OTUD1, OTULINL, OVCH2, OVGP1, OXR1, P2RX6, P2RY2, P3H3, P4HTM, PAK6, PALMD, PAN2,
PAPLN, PAQR6, PAQR7, PARD6A, PARD6G, PARP10, PARP14, PAX6, PAXBP1, PBX1, PBXIP1, PCDH19, PCDH9, PCDHB14, PCDHGA10, PCDHGA11, PCDHGA12, PCDHGA6, PCDHGA9, PCDHGB6, PCDHGB7, PCDHGB8P, PCDHGC3, PCGF6, PCMTD1,
PCP2, PCSK1N, PCSK4, PCYOX1, PDCD4, PDE4C, PDE4D, PDE4DIP, PDE6A, PDGFB, PDK2, PDK3, PDK4, PDLIM1, PDPR, PDZD2, PDZD7, PDZK1IP1, PEDS1, PEDS1-UBE2V1, PERP, PET117, PEX1, PEX11A, PEX6,
PFDN5, PFKFB4, PGAM2, PGPEP1, PGRMC2, PHACTR2, PHF7, PHF8, PHKG2, PHLDB1, PHOSPHO1, PHTF2, PI4KA, PIANP, PIAS1, PIDD1, PIK3C2B, PIK3IP1, PIK3R1, PIK3R3, PIM3, PITPNM3, PJVK, PKIB, PKP1,
PLA2G6, PLA2R1, PLCD3, PLCG1, PLD1, PLD3, PLEKHA7, PLEKHG6, PLEKHH3, PLIN4, PLPP1, PLSCR4, PLXNB1, PLXNB3, PMEL, PML, PNISR, PNPLA2, PNPLA3, PNPLA7, PNRC1, PODXL, POFUT4, POGLUT1, POMT1,
POU2F3, POU5F1, POU5F1B, PPARGC1B, PPIF, PPL, PPP1R10, PPP1R12B, PPP1R13L, PPP1R3F, PPP2R2B, PPP6R2, PPT2, PPTC7, PRDM10, PRDM11, PRICKLE4, PRKAB2, PRKCA, PRKCD, PRKN, PROB1, PROC, PRODH, PROM2,
PRRG2, PRRG4, PRRT1, PRRT2, PRRT3, PRSS22, PRSS8, PRX, PSAPL1, PSCA, PSMB10, PSMB9, PSME1, PSORS1C2, PSTPIP2, PTCHD4, PTEN, PTGR2, PTOV1, PTPN4, PTPRH, PURA, PURB, PUS10, PVRIG,
PXMP4, PYHIN1, PYROXD2, QRICH1, RAB11FIP4, RAB24, RAB26, RAB30, RAB3A, RAB40A, RAB40AL, RAB40B, RAB40C, RABGAP1L, RAC3, RALGAPA1, RALGDS, RALGPS1, RAMP1, RAPGEFL1, RASA1, RASAL2, RASD2, RASL11B, RASSF4,
RASSF5, RBM43, RBMS3, RC3H1, RCAN1, RCSD1, RDH16, RDX, REEP2, REL, REM2, RETREG1, RETREG3, REV3L, RFX5, RFX7, RGS9, RHBDF1, RHBDL1, RHOB, RHOV, RHPN1, RIC1, RIMS2, RIN2,
RIPK4, RIT1, RMDN2, RNASE4, RND2, RNF128, RNF145, RNF150, RNF152, RNF207, RNF208, RNF213, RNF39, RNPC3, ROM1, RORA, RPL3L, RPS6KA5, RRAGB, RRAGD, RRM2B, RSRP1, S100A4, S1PR5, SAA1,
SAA2, SALL2, SAMD12, SAMD9L, SAMHD1, SAP25, SATB1, SCAPER, SCARA3, SCARF2, SCART1, SCN2A, SCN4B, SCPEP1, SCRN3, SDCBP, SDF2, SEC31B, SECTM1, SELENOM, SEMA3C, SEMA3E, SEMA3F, SEMA3G, SEMA4G,
SEMA5B, SEMA6D, SENP5, SEPTIN4, SERINC4, SERPINA3, SERPINB13, SERPINB3, SERPINB4, SERPINF1, SERPINF2, SESN1, SESN3, SETBP1, SEZ6L2, SFT2D2, SFTPD, SFXN5, SGK1, SGK2, SGPP2, SGSH, SGSM2, SH2B1, SH2D3C,
SH3BP1, SH3GL3, SHF, SHFL, SHMT1, SHPRH, SHROOM2, SHTN1, SIAE, SIDT2, SIN3B, SIPA1L2, SIX5, SKA2, SLC12A4, SLC12A5, SLC15A2, SLC16A12, SLC16A2, SLC17A5, SLC22A23, SLC22A5, SLC25A20, SLC25A40, SLC26A1,
SLC26A11, SLC26A2, SLC26A6, SLC26A7, SLC27A3, SLC29A3, SLC2A12, SLC2A6, SLC30A4, SLC31A2, SLC35A5, SLC35D1, SLC35E2A, SLC35E2B, SLC39A10, SLC39A11, SLC44A2, SLC44A3, SLC46A1, SLC46A3, SLC47A1, SLC47A2, SLC4A11, SLC52A1, SLC52A2,
SLC68A1, SLC6A6, SLC7A6, SLC7A7, SLC7A8, SLC9A3, SLC9A5, SLC9A9, SLCO3A1, SLITRK5, SMARCD2, SMARCD3, SMPD1, SMPDL3A, SNCG, SNN, SNRPA1, SNX21, SNX27, SOD2, SORBS2, SORCS2, SOWAHB, SOX4, SP110,
SPACA6, SPARC, SPATA18, SPEG, SPG7, SPINK5, SPIRE2, SPRR1B, SPSB3, SPTSSA, SRD5A1, SREBF1, SRGAP3, SRRM2, SRRT, SRSF5, SS18L1, SSBP2, SSUH2, ST6GALNAC2, STAC3, STARD13, STARD5, STARD9, STAT2,
STAT3, STAT5A, STAT6, STEAP3, STK36, STOM, STON2, STRC, STRCP1, STX12, STX19, SUGP2, SULF2, SULT1A1, SULT1A2, SULT1A3, SULT1A4, SULT1E1, SUMO2, SUN1, SUOX, SUSD6, SVIL, SYCP2, SYNC,
SYNE2, SYNE4, SYNGR1, SYNPO, SYNPO2, SYT15, SYT15B, SYT8, SYTL2, TACSTD2, TAGLN, TAOK2, TAPBP, TAPBPL, TBC1D17, TBC1D32, TBC1D8B, TBC1D9, TBX6, TCEA2, TCEAL1, TCEAL9, TCF7L2, TCIRG1, TCP11L2,
TDRD6, TENM2, TENT5A, TENT5B, TERT, TESK2, TFAP2C, TFAP2E, TFCP2L1, TFPI, TGFBR3, TGM1, TGM5, THBD, THBS2, THBS3, THEM6, THOC2, THRB, TIMP2, TINCR, TJP3, TKT, TLCD2, TLCD4,
TLE3, TLE4, TLR3, TLR5, TM4SF1, TMCC2, TMEM109, TMEM132A, TMEM135, TMEM139, TMEM143, TMEM144, TMEM175, TMEM178A, TMEM183A, TMEM183BP, TMEM184A, TMEM229B, TMEM245, TMEM255A, TMEM38A, TMEM50B, TMEM63B, TMEM63C, TMEM79,
TMEM80, TMEM86A, TMEM8B, TMEM91, TMOD2, TMOD4, TMPRSS4, TMPRSS9, TMTC2, TMTC3, TNFAIP3, TNFRSF14, TNFRSF21, TNFRSF25, TNFSF10, TNFSF11, TNIK, TNNI2, TNPO2, TNRC6A, TNRC6B, TNS2, TNS3, TOB1, TOM1,
TOP3B, TOR1AIP2, TP53INP1, TP53INP2, TP73, TPM1, TPP1, TPST2, TRAFD1, TRANK1, TRAPPC6A, TRERF1, TREX1, TRHDE, TRIM16, TRIM16L, TRIM29, TRIM35, TRIM45, TRIM46, TRIM52, TRIM56, TRIM62, TRIM66, TRIT1,
TRMT10A, TRMT9B, TRNP1, TRPV1, TSC1, TSC22D2, TSC22D3, TSHZ2, TSNAXIP1, TSPAN10, TSPOAP1, TSPYL2, TSPYL4, TSSK3, TSSK4, TTC14, TTC28, TTC3, TTC38, TUBD1, TUT4, TUT7, TXNDC16, UAP1L1, UBA7,
UBB, UBR3, UCN2, UGT1A6, ULK1, UNC13D, UNC5B, UNC5C, UNC5CL, UNKL, USH1G, USP2, USP31, USP49, VAMP1, VAMP5, VAMP8, VANGL2, VASH1, VAV3, VGLL3, VILL, VIPR1, VPS13A, VPS13B,
VPS13C, VPS13D, VPS35L, VPS53, VSIG10L, VSIR, VSNL1, VSTM2L, VWA1, VWA3B, VWA7, VWCE, WBP1L, WDR19, WDR37, WDR7, WDR81, WDR90, WDR91, WDTC1, WHAMM, WHRN, WNT2B, WNT4, WNT9A,
WWOX, XAF1, XPNPEP3, XRN1, YBEY, YBX2, YLPM1, YPEL2, YPEL3, YPEL4, ZBED6, ZBTB16, ZBTB18, ZBTB3, ZBTB47, ZBTB7C, ZC3H12A, ZC3H12C, ZC3H4, ZCCHC2, ZDHHC1, ZFC3H1, ZFP14, ZFP36, ZFP36L2,
ZMAT3, ZMIZ1, ZMYM3, ZMYM6, ZNF124, ZNF136, ZNF189, ZNF219, ZNF248, ZNF266, ZNF277, ZNF296, ZNF362, ZNF383, ZNF395, ZNF467, ZNF483, ZNF488, ZNF561, ZNF562, ZNF585A, ZNF585B, ZNF605, ZNF608, ZNF652,
ZNF670, ZNF692, ZNF750, ZNF846, ZNF880, ZNFX1, ZNRF2, ZSCAN20, ZSCAN4, ZSWIM8, ZZEF1

Gene list: PMC8101183-12864 2021 7608 MOESM1 ESM.xlsx-ON VS OFF UP-Table S4a Upregulated Genes In Induced ON HBEC CDC6 Tet-ON Cells
Study: PMC8101183
